Organism: Danio rerio
Source: Gene Ontology annotations
Aspect: molecular function
Evidence codes: IEA electronic annotation

Genes annotated directly (1):
- ogg1 (8-oxoguanine DNA glycosylase): enables, IEA

GO term: oxidized purine nucleobase lesion DNA N-glycosylase activity
Catalysis of the removal of oxidized purine bases by cleaving the N-C1' glycosidic bond between the oxidized purine and the deoxyribose sugar. The reaction involves the formation of a covalent enzyme-substrate intermediate. Release of the enzyme and free base by a beta-elimination or a beta, gamma-elimination mechanism results in the cleavage of the DNA backbone 3' of the apurinic (AP) site.
Identifier: GO:0008534
Synonyms: oxidized purine base lesion DNA N-glycosylase activity
Parent terms: is a oxidized base lesion DNA N-glycosylase activity
Child terms with annotated genes: 8-oxo-7,8-dihydroguanine DNA N-glycosylase activity (1)
